Organism: Homo sapiens
Source: Rat Genome Database Pathway Ontology annotations
Evidence codes: EXP inferred from experiment; IEA electronic annotation; IMP mutant phenotype; ISO sequence orthology; TAS traceable author statement

Genes annotated directly (26):
- BOC (BOC cell adhesion associated, oncogene regulated): EXP from PID; TAS PMID:20844013
- BTRC (beta-transducin repeat containing E3 ubiquitin protein ligase): TAS PMID:20635334; IEA from KEGG
- CDON (cell adhesion associated, oncogene regulated): EXP from PID; TAS PMID:20844013
- DHH: EXP from PID; TAS PMID:20716670; TAS PMID:20844013; 1 more
- DISP1 (dispatched RND transporter family member 1): TAS PMID:20635334
- GAS1 (growth arrest specific 1): EXP from PID; TAS PMID:20844013; IEA from KEGG
- GLI1 (GLI family zinc finger 1): EXP from PID; TAS PMID:20635334; TAS PMID:20716670; 1 more
- GLI2 (GLI family zinc finger 2): EXP from PID; TAS PMID:20635334; TAS PMID:20716670; 1 more
- GLI3 (GLI family zinc finger 3): EXP from PID; TAS PMID:20635334; TAS PMID:20716670; 1 more
- GPC1 (glypican 1): ISO PMID:20231458
- GPC2 (glypican 2): ISO PMID:20231458
- GPC3 (glypican 3): ISO PMID:20231458
- GPC4 (glypican 4): ISO PMID:20231458
- GPC5 (glypican 5): IMP PMID:20231458
- GPC6 (glypican 6): ISO PMID:20231458
- GSK3B (glycogen synthase kinase 3 beta): EXP from PID; TAS PMID:20635334; IEA from KEGG
- HHAT (hedgehog acyltransferase): EXP from PID; TAS PMID:20716670
- HHIP (hedgehog interacting protein): EXP from PID; TAS PMID:20844013; IEA from KEGG
- HSPG2 (heparan sulfate proteoglycan 2): ISO PMID:21720682
- IHH: EXP from PID; TAS PMID:20716670; TAS PMID:20844013; 2 more
- LRP2 (LDL receptor related protein 2): EXP from PID; TAS PMID:20635334; IEA from KEGG
- PTCH1 (patched 1): EXP from PID; TAS PMID:20635334; TAS PMID:20716670; 1 more
- PTCH2 (patched 2): EXP from PID; TAS PMID:20635334; TAS PMID:20716670; 1 more
- SHH: EXP from PID; TAS PMID:20716670; TAS PMID:20844013; 2 more
- SMO (smoothened, frizzled class receptor): EXP from PID; IMP PMID:9422511; TAS PMID:20635334; 2 more
- SUFU: EXP from PID; TAS PMID:20716670; IEA from KEGG

Genes annotated directly: EXP from PID (37):
IFT88, STIL, RBBP7, XPO1, FOXA2, PIK3R1, GNAI1, AKT1, GNB1, SIN3A, SSPOP, MTSS1, SAP30, PRKCD, GNAI2, GNG2, SPOP, KIF3A, LRPAP1, SAP18, MAP2K1, GNAO1, GRK2, HDAC2, HDAC1,
GNAZ, TGFB2, PIK3CA, CREBBP, PTHLH, IFT172, PIAS1, RBBP4, GNAI3, SIN3B, ARRB2, LGALS3

Genes annotated directly: EXP from PID; IEA from KEGG (10):
- CSNK1A1 (casein kinase 1 alpha 1)
- CSNK1D (casein kinase 1 delta)
- CSNK1E (casein kinase 1 epsilon)
- CSNK1G1 (casein kinase 1 gamma 1)
- CSNK1G2 (casein kinase 1 gamma 2)
- CSNK1G3 (casein kinase 1 gamma 3)
- FBXW11 (F-box and WD repeat domain containing 11)
- PRKACA (protein kinase cAMP-activated catalytic subunit alpha)
- RAB23 (RAB23, member RAS oncogene family)
- STK36 (serine/threonine kinase 36)

Genes annotated directly: IEA from KEGG (31):
BMP2, BMP4, BMP5, BMP6, BMP7, BMP8A, BMP8B, CSNK1A1L, PRKACB, PRKACG, PRKX, WNT1, WNT10A, WNT10B, WNT11, WNT16, WNT2, WNT2B, WNT3, WNT3A, WNT4, WNT5A, WNT5B, WNT6, WNT7A,
WNT7B, WNT8A, WNT8B, WNT9A, WNT9B, ZIC2

Pathway: Hedgehog signaling pathway
The Hedgehog signaling pathway (Hh) plays important roles in vertebrate embryogenesis, particularly in the differentiation of the neural tube, in vasculogenesis and in angiogenesis. Post-embryonically it is believed to play a homeostatic role in the maintenance of stem cells. Alteration of the pathway has been implicated in a number of human cancers.
Identifier: PW:0000122
Parent terms: is a signaling pathway pertinent to development; part of hematopoiesis pathway
Child terms with annotated genes: altered Hedgehog signaling pathway (7)
